Organism: Rattus norvegicus
Source: Gene Ontology annotations
Aspect: biological process
Evidence codes: IEA electronic annotation; ISO sequence orthology

Genes annotated directly (1):
- Aqp1 (aquaporin 1): involved in, IEA; ISO

GO term: metanephric proximal convoluted tubule segment 2 development
The process whose specific outcome is the progression of the S2 portion of the metanephric proximal convoluted tubule over time, from its formation to the mature structure. The S2 portion of the metanephric proximal tubule is involved in reabsorption of water and sodium chloride.
Identifier: GO:0072232
Synonyms: metanephric S2 development
Parent terms: is a proximal convoluted tubule segment 2 development; part of metanephric proximal convoluted tubule development
